Organism: Gallus gallus
Source: miEAA, miRBase Cluster precursor

microRNAs (2):
gga-mir-1783, gga-mir-1787

microRNA set: chr12 8760130 8808738
